quipazine
Homo sapiens, DSigDB

Evidence: PubChem bioassay activity

Targets (4):
- CYP1A2 (cytochrome P450 family 1 subfamily A member 2)
- HTR2B (5-hydroxytryptamine receptor 2B)
- HTR2A (5-hydroxytryptamine receptor 2A)
- HTR2C (5-hydroxytryptamine receptor 2C)
